# abnormality of the esophagus

Organism: Homo sapiens
Source: Harmonizome dataset HPO Gene-Disease Associations
Set type: phenotype
Association: gene-phenotype associations by mapping disease genes to disease phenotypes
Measurement: association by data aggregation

An abnormality of the esophagus. (Human Phenotype Ontology, HP_0002031)

Genes (253):
PSEN1, HGSNAT, ATP7B, SLC19A3, PRNP, QDPR, ATXN8, SOX2, PKHD1, POLR3A, CTHRC1, DDOST, SLC19A2, NOP10, ITGA8, SETX, SLC52A3, HDAC8, NCF4, PTS, GNS, CACNA1A, TPM3, CLCN1, ATXN2,
FGFR2, MEGF10, AR, SLC9A6, SHANK3, AFG3L2, NRXN1, LIFR, SMC3, TBP, NEB, CTNS, ATXN8OS, ARX, GNAI3, WRAP53, ITGB4, DDHD2, BAZ1B, CLIP2, ELN, TSPYL1, DNAJB6, KRT18, SALL1,
MYH8, CDKL5, NPHS1, FANCC, KAT6B, RBPJ, GBA1, ARHGAP31, LIMK1, OTX2, VAMP1, MCEE, HPRT1, RTEL1, PCNA, CYBB, MUSK, CHAT, LMNB1, RRM2B, BRCA2, FANCM, SOX3, GCH1, TERT,
ENG, ATRX, TINF2, ACTB, TIMM8A, ZIC3, TECPR2, BRAF, PDGFRA, RET, AAAS, REEP1, ACVRL1, MAPT, COLQ, PYCR1, ACTA1, ATP1A3, SOD1, FANCG, ORC1, VPS13A, ACTG2, FERMT1, MPZ,
SPG21, ITGA6, SKI, KRT8, PRKCG, GUCY1A1, PRPS1, CHRNB1, MED17, PRKRA, GLI3, NUP62, CDC6, GMPPA, KCND3, TCOF1, ARNT2, CHRNA1, PDP1, POLG, CYP27A1, GDF2, HOXD13, ABCD4, USB1,
ATXN3, NPC1, TCF4, ERCC4, NOTCH3, MID1, CBS, TWNK, ASCC1, SDHC, MATR3, BRIP1, ALS2, MYCN, DMPK, SCARB2, ASXL1, SLC35A2, FANCB, MEN1, FBXL4, SPG11, LAMA3, EFTUD2, FH,
TARDBP, PALB2, PNKD, SLX4, SPG7, PABPN1, FGF20, ELP1, GTF2IRD1, SELENON, WFS1, PDGFRB, FOXF1, CTC1, NCF1, RAPSN, FANCF, EHMT1, ATXN7, DKC1, TUBB4A, ATXN10, FTL, TFAP2A, SEMA3E,
WNK1, GJB1, OPTN, RAD21, FANCE, MECP2, FANCI, SDHB, PSAP, FLVCR1, CHMP1A, F5, KIT, SDHA, NEXMIF, KCNK9, COL7A1, FANCA, POLR1D, TBL2, FOXG1, POLR1C, PIGN, POLG2, GTF2I,
PLP1, RHBDF2, PROKR2, SMAD4, CHRND, DOCK6, LTBP4, LIPA, DDC, NPC2, FANCD2, TERC, ORC4, NOTCH1, CYBA, NCF2, ACOX1, PANK2, PFN1, PLA2G6, FGFR1, YARS2, STK11, IRX5, WNT7A,
DHCR7, FBN2, MMP1, FANCL, CHMP2B, NHP2, SEC23A, EOGT, ATXN1, CHCHD10, NALCN, SYT14, JAK2, MYOT, NIPBL, VAPB, SLC6A3, AMER1, CAVIN1, CHRNE, SLC52A2, MSR1, RMRP, HESX1, RAD51C,
RFC2, CHD7, GBE1

Link: http://compbio.charite.de/hpoweb/showterm?id=HP:0002031
